Disease: spermatogenic failure 81
Species: Danio rerio
Database: Alliance of Genome Resources disease annotations
Description: A spermatogenic failure characterized by oligoasthenoteratozoospermia with acrosomal hypoplasia and detachment of the acrosome from the sperm head that has material basis in homozygous or compound heterozygous mutation in the TEKT3 gene on chromosome 17p12.
Identifier: DOID:0070580
Synonyms: SPGF81
Parent terms: is a autosomal recessive disease; is a spermatogenic failure
Evidence codes: IEA electronic annotation

Associated genes (1):
- tekt3 (tektin 3): implicated via orthology, IEA based on TEKT3 (Hsa)
